Organism: Homo sapiens
Source: Probes & Drugs

Targets (8):
- ALDH1A1 (aldehyde dehydrogenase 1 family member A1): biochemical pActivity 4.55
- AMPC: biochemical pActivity 4.05
- GAA (alpha glucosidase): biochemical pActivity 4.55
- GLA (galactosidase alpha): biochemical pActivity 4.45
- KDM4E (lysine demethylase 4E): biochemical pActivity 5.5
- LEF: biochemical pActivity 5.0
- RORC (RAR related orphan receptor C): biochemical pActivity 5.2
- TSHR (thyroid stimulating hormone receptor): biochemical pActivity 4.8

Compound: GIPARMEN
